Disease: Combined molybdoflavoprotein enzyme deficiency
Species: Homo sapiens
Database: DisGeNET, all sources
UMLS: C0268119
Class: Disease or Syndrome

Score 0.3 or more (2):
MOCS1, MOCS2

Score 0.1 to 0.3 (1):
- GPHN (gephyrin)

Score below 0.1, mostly text-mined (10):
- SUOX (sulfite oxidase)
- XDH (xanthine dehydrogenase)
- ADA (adenosine deaminase)
- ADK (adenosine kinase)
- ADSL (adenylosuccinate lyase)
- AOX1 (aldehyde oxidase 1)
- KIF1A (kinesin family member 1A)
- GLUL (glutamate-ammonia ligase)
- PNP (purine nucleoside phosphorylase)
- NT5C2 (5'-nucleotidase, cytosolic II)
